iron chaperone activity
Homo sapiens, Gene Ontology annotations

Directly binding to and delivering iron ions to a target protein.

Identifier: GO:0034986
Synonyms: iron carrier activity
Parent terms: is a metallochaperone activity
Aspect: molecular function
Evidence codes: IBA biological aspect of ancestor; IDA direct assay; ISS sequence or structural similarity; TAS traceable author statement

Genes annotated directly (3):
- FXN (frataxin): enables, IDA PMID:15123683; TAS; IBA
- DPH3 (diphthamide biosynthesis 3): enables, ISS
- TF (transferrin): enables, IDA PMID:18353247
